Organism: Homo sapiens
Source: Probes & Drugs

Targets (5):
- TMEM97 (transmembrane protein 97): biochemical pActivity 5.66
- SLC6A4 (solute carrier family 6 member 4): biochemical pActivity 5.84
- DRD4 (dopamine receptor D4): biochemical pActivity 5.0
- ADRA2B (adrenoceptor alpha 2B): biochemical pActivity 5.0
- SIGMAR1 (sigma receptor chaperone 1): biochemical pActivity 5.08

Compound: BAY_173
